Relations of Homo sapiens CIMAP1C in MSigDB transcription factor motif sets, through Pathway Commons

CIMAP1C has its expression controlled by ATF3; FOXF2; FOXJ1; FOXO1; FOXQ1; PAX2; STAT4.